regulation of epidermis development
Mus musculus, Gene Ontology annotations

Any process that modulates the frequency, rate or extent of epidermis development.

Identifier: GO:0045682
Synonyms: regulation of epidermal development
Parent terms: is a regulation of developmental process
Regulates: regulates epidermis development
Child terms with annotated genes: regulation of epidermal cell differentiation (66); negative regulation of epidermis development (17); positive regulation of epidermis development (34)
Aspect: biological process
Evidence codes: IEA electronic annotation; IGI genetic interaction; IMP mutant phenotype

Genes annotated directly (4):
- Nab1 (Ngfi-A binding protein 1): acts upstream of or within, IGI with Nab2 PMID:16136673 | involved in, IEA
- Nab2 (Ngfi-A binding protein 2): acts upstream of or within, IGI with Nab1 PMID:16136673 | involved in, IEA
- Tfap2c (transcription factor AP-2, gamma): acts upstream of or within, IMP (regulates epidermis development) PMID:18353300
- Sgpp1 (sphingosine-1-phosphate phosphatase 1): involved in, IMP PMID:23637227

Further genes annotated to more specific terms (70):
Ovol2 Esrp1 Hes1 Pkp1 Hey1 Sfn Dsg1b Bmp4 Grhl1 Extl3 Numa1 Macroh2a2 Sfrp4 Msx2 Ptch1 Hoxa7 Zfp36 Med1 Rock2 Erbin Vdr Maff Krt14 Sprr5 Cops3
Reg3a Kdf1 Tgfb2 Ovol3 Mafg Reg3g Dsg1a Krt84 Zfp36l1 Hey2 Foxc1 Ezh2 Alox8 Mycl Krt2 Srsf6 Sult2b1 Ncoa3 Rock1 Mycn Trp63 Ptch2 Hes5 Elapor2 Notch1
Tmem79 Errfi1 Dll1 Shoc2 Krt15 Abca12 Krt10 Atoh1 Dsp Cyp27b1 Ppard Macroh2a1 Gdf3 Cd109 Krt36 Etv4 Dsg1c Klf7 Prkch Keap1
